Guide to Pharmacology Chemical Ligands of Receptors
Organism: Homo sapiens
Source: Harmonizome
Chemical ligand-receptor interactions curated by experts

## [(7E)-8 12-dimethyl-1-phosphonotrideca-7 11-dien-1-yl]phosphonic acid
Genes: FDFT1

## methylergonovine
Genes: HTR1E, HTR1F, HTR2A, HTR2B, HTR2C

## amoxapine
A dibenzooxazepine compound having a chloro substituent at the 2-position and a piperazin-1-yl group at the 11-position. (Chemical Entities of Biological Interest Ontology, CHEBI_2675)
Genes: HTR2A, HTR2C, HTR6, HTR7, SLC6A2, SLC6A4

## [3H]muscimol
Genes: GABRA1, GABRA2, GABRA3, GABRA4, GABRA5, GABRA6

## asenapine
Genes: HRH1, HTR1A, HTR1B, HTR1D, HTR1E, HTR2A

## bufotenine
Genes: HTR1D, HTR2A, HTR5A, HTR6, HTR7

## 2-methyl-5-HT
Genes: HTR1B, HTR1D, HTR1E, HTR1F, HTR2B, HTR6

## [11C]flumazenil
Genes: GABRA1, GABRA2, GABRA3, GABRA4, GABRA5, GABRA6

## (2S)-2-[(2S)-2-[(2S)-2-[(2S)-2-{[(2S)-1-[(2S)-2-amino-3-phenylpropanoyl]pyrrolidin-2-yl]formamido}-3-(4-hydroxyphenyl)propanamido]-3-methylbutanamido]propanamido]pentanedioic acid
Genes: HMGCR

## imipramine
A dibenzoazepine that is 5H-dibenzo[b,f]azepine substituted by a 3-(dimethylamino)propyl group at the nitrogen atom. (Chemical Entities of Biological Interest Ontology, CHEBI_47499)
Genes: CHRM2, KCNH1, KCNJ5, KCNJ6, SLC6A2, SLC6A4

## [3H]CGS8216
Genes: GABRA1, GABRA2, GABRA3, GABRA4, GABRA5, GABRA6

## rizatriptan
A tryptamine that has formula C15H19N5. (Chemical Entities of Biological Interest Ontology, CHEBI_48273)
Genes: HTR1A, HTR1B, HTR1D, HTR1E, HTR1F

## (6R 7R)-1-[(4S 5R)-4-(acetyloxy)-5-benzyl-3-methylidenehexyl]-4 7-dihydroxy-6-[(11-phenoxyundecyl)oxy]-2 8-dioxabicyclo[3.2.1]octane-3 4 5-tricarboxylic acid
Genes: FDFT1

## [3H]D-aspartic acid
Genes: SLC1A1, SLC1A2, SLC1A3, SLC1A6, SLC1A7

## naratriptan
A heteroarylpiperidine that has formula C17H25N3O2S. (Chemical Entities of Biological Interest Ontology, CHEBI_7478)
Genes: HTR1A, HTR1B, HTR1D, HTR1E, HTR1F

## ShK Toxin
Genes: KCNA1, KCNA3, KCNA6, KCNA7, KCNC2

## [3H]PGE2
Genes: PTGER1, PTGER2, PTGER3, PTGER4, SLCO2A1, SLCO3A1

## tubocurarine
Genes: KCNN1, KCNN2, KCNN3, ZACN

## (2S)-2-[[(1R)-1-(4-bromophenyl)ethyl]carbamoylamino]-5-(carbamoylamino)-N-[(2S)-1-[[(2S)-5-(diaminomethylideneamino)-1-oxo-1-(1 3-thiazol-2-yl)pentan-2-yl]amino]-3-methyl-1-oxobutan-2-yl]pentanamide
Genes: F11

## mecamylamine
Genes: CHRNA1, CHRNA2, CHRNA3, CHRNA4, CHRNA6, CHRNA7

## S33084
Genes: DRD3, HTR1B, HTR1D, HTR2A, HTR2B, HTR2C

## [3H]ETB-TBOA
Genes: SLC1A1, SLC1A2, SLC1A3, SLC1A6, SLC1A7

## dihydroergotamine
Ergotamine in which a single bond replaces the double bond between positions 9 and 10. A semisynthetic ergot alkaloid with weaker oxytocic and vasoconstrictor properties than ergotamine, it is used (as the methanesulfonic or tartaric acid salts) for the treatment of migraine and orthostatic hypotension. (Chemical Entities of Biological Interest Ontology, CHEBI_4562)
Genes: HTR1B, HTR1D, HTR1E, HTR1F, HTR6, HTR7

## flumazenil
A 1,4-benzodiazepine that has formula C15H14FN3O3. (Chemical Entities of Biological Interest Ontology, CHEBI_5103)
Genes: GABRA1, GABRA2, GABRA3, GABRA4, GABRA5, GABRA6

